Organism: Homo sapiens
Source: GeneSigDB
Tissue: Lung
Study organism: Human
Platform: affy_U133A_2
Source paper: PMID 20179162, Table2c1

Genes (4):
PMAIP1, MCL1, BCL2, BID

Signature: Lung_Tahir10_6genes
Table 2. Method 2 (DLDA: diagonal linear discriminant analysis) analysis of SCLC (small cell lung carcinoma) predictor genes
